# ascus epiplasm

Organism: Nakaseomyces glabratus CBS 138
Source: Gene Ontology annotations
Aspect: cellular component
Evidence codes: IEA electronic annotation

Ascus cytoplasm that is not packaged into ascospores.

Genes annotated directly (1):
- CAGL0M04565g: located in, IEA

Identifier: GO:0072324
Parent terms: is a cellular anatomical structure
